ZNF329 (zinc finger protein 329)
Homo sapiens, ChEA3 tissue library, lymphatic

Content: genes co-expressed with the factor in samples of this tissue

Co-expressed genes (300):
TMEM192, ICE2, SLC60A2, ZNF506, PUS10, ZNF546, ZNF253, RPP14, CTD-2245F17.3, ICE1, ZNF268, ZNF626, ZNF510, ZNF623, ARL10, STKLD1, ZNF639, PEX26, PCDHGA8, ANKRD16, ESCO1, SECISBP2L, DCAF16, ATP6V0A2, ZNF793,
ZNF233, ZNF737, ELK4, SANBR, ZNF714, DDX50P1, ZNF396, PCDHA10, LYRM7, MPV17L, MED28, RP11-12J10.3, C12orf42, PRKCE, ZNF826P, NOS1, ITSN2, WAPL, BOD1L1, RNF169, ZNF492, ZNF141, ZNF527, ZNF790, PDE6A,
SCAF8, RHD, ZNF669, GPALPP1, MPIG6B, ZDHHC2, SLC25A21, USP24, PCDHGA6, SRRD, PCDHGA5, MTFMT, INO80, VMAC, TMEM170A, SUDS3, JMJD1C, MEF2C, CFAP418, PHLPP2, ZNF260, AKAP11, CACNG8, RBM27, MLLT10,
CHD2, ZDHHC23, PPP5D1P, TYW5, LSM11, SMU1, ZNF43, UBXN2A, POU5F1B, TRMT10B, ZBTB25, ZNF708, HPS4, MALT1, RANBP2, ZNF674, CFAP107, MRPS17P1, TUT4, USP34, BPTF, TERB1, DHX36, ZNF616, LRCH3,
SCAF11, DDX18, IZUMO1, UTP23, EIF3EP2, CFAP97D1, DDX6, TRIM38, CDK13, RALGAPA1, ZNF8, AC005281.1, OPA3, EXOSC6, ZNF398, MGA, PLEKHF2, NPAP1P3, BCL11A, C9orf85, ZNF264, MYCBP2, ZNF570, ZNF175, TCEANC2,
TLK2, CCDC174, DMXL1, ZSCAN12, RSBN1, SNX25, DENND2C, SLC28A2, BAZ1A, KRR1, RP11-797H7.1, PSME4, FBXL2, MEIOC, ZNF660, ZNF791, VN1R83P, ZNF800, ZNF525, NOM1, KANSL1, KCNRG, HELB, ZDHHC24, UVRAG,
CTC-412M14.5, RP11-722G7.1, APPL1, RPL32P1, LPIN1, RAB21, SAG, ZNF585A, SP3, RP11-307A17.2, OMA1, CHD6, WDR33, NIN, AC002400.1, ZNF440, NWD1, CRPPA, RHBG, KCNMB3, USP12, ZNF321P, BRAF, SHOC2, SETD2,
REL, CDK12, METTL2B, RALGAPB, ASH1L, SLC35E3, TVP23C, ZC3H12D, ZNF320, PPIAL4G, KLHL24, ZNF430, ZNF69, DOP1A, GLYATL1B, PPM1K, C17orf75, BRD10, BCAS4, CYP20A1, FBXL20, KRABD5, SMG1, ZNF441, FOXL2NB,
STK17A, HYPK, RP11-503N18.5, RAB30, RPL29P25, DYRK1A, CDC40, TGIF2, MFN1, ZNF418, ZNF678, ITCH, ZNF551, ZCCHC2, ZBTB24, RAD51B, RUNDC1, DNAJC10, ZNF568, BTLA, PURA, MED17, BBX, IGHVII-28-2, OR11A1,
ELF1, ZFP14, PSMD10P2, ZNF419, YWHAQP5, SESN3, ZNF844, UNC13C, ARFGEF1, GRAMD1C, KIN, GOLGA6L22, TMEM65, ZNF709, CYB5R5, P2RX5-TAX1BP3, RIPPLY3, EFCAB5, ZNF740, RP11-730A19.5, PHC3, SCO1, ZNF12, STRBP, ST7L,
RABEP1, ZNF594, BTBD18, DCAF17, ATG14, CRNKL1, RP11-632K20.7, ZNF621, AK7, RNFT2, FFAR4, PDCD2, PCDHA9, CIBAR1P2, QRSL1, RPS2P45, PFN1P2, AC008686.1, RP11-950K24.2, CHD7, KCNA7, SMCR8, FRRS1L, ZHX2, ZBTB20,
EBF1, PTK6, SECISBP2, CHML, NAA25, MOG, OLA1P3, FAM120C, ZNF559-ZNF177, ZRSR2P1, RP11-382D8.5, RP11-568G11.4, GCC2, TOPORS, USP25, ZNF7, CENPC, CLLU1, ZNF493, RBM22P2, CLPX, CCDC158, CTD-2010I16.1, ZFP42, RP11-346I3.2
